GO term: venous endothelial cell differentiation
Species: Gallus gallus
Database: Gene Ontology annotations
Description: The process in which a relatively unspecialized endothelial cell acquires specialized features of a venous endothelial cell, a thin flattened cell that lines the inside surfaces of veins.
Identifier: GO:0060843
Parent terms: is a blood vessel endothelial cell differentiation
Aspect: biological process
Evidence codes: IEA electronic annotation

Genes annotated directly (1):
- NOTCH1 (notch 1): involved in, IEA
